Organism: Homo sapiens
Source: Rat Genome Database disease ontology annotations
Evidence codes: EXP inferred from experiment; IAGP association of genotype and phenotype

Genes annotated directly (1):
- CHRNE (cholinergic receptor nicotinic epsilon subunit): EXP from CTD; IAGP from ClinVar; IAGP from ClinVar PMID:10496269; 2 more

Further genes annotated to more specific terms (5):
- MUSK (muscle associated receptor tyrosine kinase)
- CHAT (choline O-acetyltransferase)
- ASL (argininosuccinate lyase)
- CHRNB1 (cholinergic receptor nicotinic beta 1 subunit)
- GFPT1 (glutamine--fructose-6-phosphate transaminase 1)

Disease: congenital myasthenic syndrome 4
This disease is a congenital myasthenic syndrome characterized by autosomal inheritance of postsynaptic neuromuscular junction defects, early-onset progressive muscle weakness, and kinetic abnormalities of the acetylcholine receptor channel that has material basis in homozygous, heterozygous, compound heterozygous, or rarely biallelic mutation in the CHRNE gene on chromosome 17p13.
Identifier: DOID:9008786
Parent terms: is a congenital myasthenic syndrome
Child terms with annotated genes: congenital myasthenic syndrome 4B (1); congenital myasthenic syndrome 4A (1); congenital myasthenic syndrome 4C (6)
